Congenital vascular anomaly
Homo sapiens, Enrichr library DisGeNET

Set type: genes associated with a disease
Resource: https://www.disgenet.org

Genes (26):
ACVRL1, AGGF1, ARHGAP31, BMPR1A, CRPPA, DUSP5, ENG, FLNA, FLT4, GDF2, LCP2, MIR424, NF1, NRP2, PECAM1, PIK3CA, PLG, PTEN, RASA1, SLC2A1, SMAD4, SOX18, SYNE1, TEK, TIE1,
VEGFA
